Organism: Gallus gallus
Source: Gene Ontology annotations
Aspect: biological process
Evidence codes: IEA electronic annotation

Genes annotated directly (1):
- SIRT1 (sirtuin 1): involved in, IEA

Further genes annotated to more specific terms (4):
- ASXL2 (additional sex combs like 2, transcriptional regulator)
- PAQR3 (progestin and adipoQ receptor family member 3)
- STUB1 (STIP1 homology and U-box containing protein 1)
- TWIST1 (twist family bHLH transcription factor 1)

GO term: regulation of peroxisome proliferator activated receptor signaling pathway
Any process that modulates the frequency, rate or extent of the peroxisome proliferator activated receptor signaling pathway.
Identifier: GO:0035358
Synonyms: regulation of peroxisome proliferator activated receptor signalling pathway; regulation of peroxisome proliferator-activated receptor signaling pathway; regulation of PPAR signaling pathway
Parent terms: is a regulation of intracellular signal transduction
Regulates: regulates peroxisome proliferator activated receptor signaling pathway
Child terms with annotated genes: negative regulation of peroxisome proliferator activated receptor signaling pathway (3); positive regulation of peroxisome proliferator activated receptor signaling pathway (1)
